# TCF15 (transcription factor 15)

Organism: Homo sapiens
Source: ChEA3 tissue library, all tissues
Content: genes co-expressed with the factor in samples of this tissue

Co-expressed genes (300):
RP11-640N20.6 RP11-486M3.3 POU5F1B LARP7 RPSAP50 KRTCAP3 QRFPR RPS20P31 RP3-425P12.4 CYP51A1P3 OR52T1P SNRPD1 NDUFB4 CHCHD1 ADGRG4 PLAC1 SNRPF TMA7 COA6 PHB1P7 CTB-54O9.9 RPL35AP15 RP11-182N22.7 CTD-2574D22.6 SLC16A1
TNRC18P3 NDUFC2-KCTD14 POP7 MT-ATP8 SLIRP BOLA2B AC114755.4 RPS7P13 COX5B UQCRH RPS8 CNMD RP11-425L10.1 PCNAP3 RP11-166J22.1 MRPS24 CTD-2033A16.2 BOLA3 OCIAD1 MRPL20 SAMD1 MT-ND1 TOMM7 CDC25A RPL38
RPL36A SNRPC PPP1R13B POLR2F RPS3AP54 DGCR5 BOLA2 COX5AP2 NDUFAB1 HSPE1 RP11-583F2.6 C19orf81 EPHX3 ADNP2 SNRPE GCSH GTF3C6 RPS28P7 SNRPG NDUFS6 KLRG2 POLR3G RP11-248E9.7 RP11-691N7.6 RPL23
USP44 AC254944.1 CBX1 ZNRD2 TIMM13 KRTCAP2 RPS28 CTD-2192J16.24 TLCD1 COX5A RPS26P21 RP11-11M20.2 AURKAIP1 RP11-45P15.2 EEF1GP7 MRPL11 MRPL14 MND1 MT-CO2 ZNF496 RPL39L COX7C MT-CO3 PARP4P1 TRMT112
DELE1 SEMA6A MRPL21 MRPS28 C1orf35 SSB RP11-332O19.2 SSBP1 CYCSP35 RWDD1 CENPW MRPL36 CYP2S1 TOMM6 TMEM223 EIF2S2 CTD-3214H19.4 RPLP1P11 CYCSP45 SNRPA1 FBL FZD7 VASH2 RPL36 CTD-3131K8.1
MMACHC ESF1 ZBTB7A LYAR AC013429.5 NOP10 SERF1B COX17 CCNE1 KNOP1 MRPS31 COX6A1 RPL14 UBE2T RPS18 RBPMS2 RPL22P19 PLA2G3 CORO2A MRPL34 RPL37A RTRAF FAIM RP11-344H11.5 RPS10
ERVMER34-1 GMNN RPF2 THAP9 RPL36AL RP11-849F2.10 LSM3 RPL35 NMT1 RPS21 NSUN5P2 AC004967.7 LRAT NPFF LOC102724594 RP11-452G18.1 SF3B5 CKS2 GAL EIF5B ENY2 F11R MRPL13 TATDN1 RP11-6J24.3
FAM216A SERF1A ATP5IF1 H4C3 TIMM8B RP11-254G11.1 PRR34 RP11-43P5.1 MANF EBNA1BP2 CTD-2538A21.1 CNIH4 RP11-8L18.2 CCT5P2 ACYP2 UBBP3 CCDC86 TMEM258 COA4 SS18L2 PDCD5 TIMM10 RPS13P2 IMP3 ATP5MF
SNRPD2 ZNF281 CHCHD2P8 DUT TMEM220 RPL22L1 ZNF749 PNO1 HIC2 NDUFB10 HS3ST5 RP11-290O12.1 MRPL32 SDAD1P2 RPL35A RPS13 EIF3K ABRACL VRTN PSIP1 MGST1 ATP5ME SEC63 ZNF593 TOMM22
GLRX2 UBL5 PGRMC2 RRP36 GRIN3B RNF126 SOX18 PTMA L1TD1 UCMA AC012512.1 NDUFS5 CISD1 SDHB ANKRD18CP CFAP298 ANKRD34B MTND4LP5 POLR2J NDUFA6 RPSAP7 TIMCCP1 ROR1 PDHA1 PSMG1
RP11-134F2.7 RPL3P4 POMP LPCAT3 SEC62 RP11-669B18.1 RAN UQCC2 RNASEH2C OIP5 RPS7 HJURP MRPL52 BEND3 UGP2 FOXD3 GAR1 POLR3H RP4-613B23.5 SRM UTP11 AUNIP RBPMS MRPL57 RANBP1
TOMM5 RPS25 NOL7 UQCR10 MTHFS GINS3 POLR2L SAP30L TXNL4A LCN15 MRPL18 ATP5MG CTSLP2 TAF4B FGF18 RP11-240B13.2 CTD-2116N17.1 CENPA KTI12 SLC19A1 RP11-7F18.1 RPS4XP9 KCTD1 CIAO2A CTB-63M22.1
